Organism: Homo sapiens
Source: ChEA3 tissue library, fibroblast
Content: genes co-expressed with the factor in samples of this tissue

Co-expressed genes (300):
ZNF442, BLOC1S3, SMIM11B, UNC13C, CTB-134H23.3, TM2D1, IL2RA, PLA2G2D, PAAF1, PPA2, SAR1A, NDUFV2P1, NDUFC1, FTLP10, SKP1, CCDC158, TMEM191C, FTLP3, TMEM134, SFTPB, LILRB5, PLEKHD1, CHURC1-FNTB, DUSP11, COPS5,
FER1L5, PTPN7, SEC22B, ZNG1F, AC005281.1, NDUFS4, ACACB, SLC13A5, PTEN, DGKB, WASHC3, ZNF99, RP11-307A17.2, RAP2B, NDUFB3, PRORSD1P, DCDC1, C8orf44, GIMAP1, USHBP1, IFT20, C1orf56, DNAAF6, CLEC4C, DECR1,
CFAP221, PDXDC2P, TCF23, RUNX1T1, ZNF583, SHISAL2A, RBMS3, CHP1, AC010886.2, SPACA9, GALR1, DNAAF1, PAEP, CSNK1A1, MISO1, RO60, LSM1, NFAM1, AGBL4, SLC30A2, IMMP1L, TSPYL1, TMEM17, ZCCHC7, OCLN,
COMMD3, TLK1, SYNE4, PRSS40A, TMEM60, TAT, C6orf163, LY9, WDR17, TPT1P6, ZFAND6, IAH1, SLC4A5, SCNM1, MTRF1LP1, GTF2IP7, ATP6V0D2, TMEM68, RP11-611O2.3, CFAP68, RP11-64K7.1, DRAXIN, OR7D2, AL354828.1, COQ5,
SLX4IP, ARID5B, CMBL, RP11-350E12.4, SLC15A2, FRG1, THUMPD1, IFTAP, OTUD6A, SLC6A16, BICC1, MAP3K15, RARS2, NXNL2, TRA2A, CNEP1R1, BOLL, RAB33B, CFAP107, HTN3, TSGA13, PNPLA1, EAPP, ACSM2A, NR1I3,
TMEM35B, LECT2, SYF2, DYNC2LI1, CCDC90B, NDUFB5, NME7, LINC02210, BLOC1S2, CAPZA1, DYNAP, SDHD, MTRES1, RDH13, GABARAPL2, TRAPPC2, TMEM263, SERF1B, FNIP1, USP9YP3, WDR93, PTCHD3P3, ZKSCAN3, MYL10, PPP3CA,
SIGLEC10, AMN1, CBR4, PPP1CB, PDE6A, TMPRSS2, STMND1, AC009784.4, CATSPERB, TSTD3P, EMC4, NR2C1, CLEC4E, ZNF554, AE000660.4, STRN3, RERG, IFT25, RNFT2, TBL1XR1, DCTN6, ATRX, MRPL36, CAPZA2, RNASEL,
MPV17, ZNF793, AGXT, MRPS33, RP11-339B9.1, CAMK2D, SERPINA10, RP13-643D4.1, NDUFA12, RP11-288E14.2, MGST1, RPAIN, DPYSL2, SDCBP, SYT5, RP11-111M22.2, AP002962.1, UBE2Q2P2, TSLIG1, NOS2P3, CA6, COQ10B, DPY30, UBE2B, ARHGAP42P4,
IFNLR1, BNIP2, RP11-484L7.2, IQCK, XKR5, NOTO, ZCCHC10, KLK11, RP11-381O7.3, SLC47A2, MORF4L2, ASPA, ERGIC2, DIPK2B, POTEC, TOB1, CCDC27, APOBEC3C, LYL1, MTIF3, HBP1, PHYH, STRC, ATP5F1C, PON3,
ARHGAP15, FAM186A, WTAP, PGGT1B, SPCS2P4, CLEC7A, CDC26, PTCHD1, SLC52A1, IGSF6, SLC36A3, TRAPPC2B, MORF4L1, RP11-515E23.1, NMUR1, ASB8, GRM7, GP2, TXNL1, ZBTB8A, C6orf62, BET1, CCDC30, CCDC28B, SPCS1,
C2CD4A, UFC1, ZNF599, SLC25A21, OSTC, SLIRP-OT1, ATP5PF, TMEM126B, CTD-2542C24.2, GJB7, SLC30A7, FAM3B, MMADHC, FKBP1C, MRPS10, ANKRD45, IAPP, RP11-180P8.5, SLC6A11, CTD-2547L16.3, SLC50A1, LYPLAL1, PNPO, N4BP2L2, CH17-472G23.2,
AC007969.5, SULT1C4, METTL5, AOX2P, ATP4A, SPATA6L, MPV17L, AMD1P4, SCML4, GTF3C6, DYNLT2B, RWDD2B, NIPAL1, LSM10, GGT6, C2orf81, AK6, MYCBPAP, FAM153CP, KRT42P, MAK, RP11-74M13.4, BCRP6, ZIK1P1, DDX50P1

Transcription factor: ZNF610 (zinc finger protein 610)
